Structure: hypural 4
Species: Danio rerio
Database: Alliance of Genome Resources curated wild-type expression
Description: Hypural dorsal to hypural 3 that supports the upper lobe of the caudal fin.
Identifier: ZFA:0001563
Parent terms: is a hypural
Aspect: zebrafish anatomy

Genes expressed here (1):
- sox9a (SRY-box transcription factor 9a): (Larval:Days 7-13, RNA in situ) PMID:17948314
